malate metabolic process
Homo sapiens, Harmonizome dataset GO Biological Process Annotations 2025

The chemical reactions and pathways involving malate, the anion of hydroxybutanedioic acid, a chiral hydroxydicarboxylic acid. The (+) enantiomer is an important intermediate in metabolism as a component of both the TCA cycle and the glyoxylate cycle. (Gene Ontology, GO_0006108)

Link: http://amigo.geneontology.org/amigo/term/GO:0006108
Set type: biological process
Association: gene-biological process associations from curated gene annotations
Measurement: association by literature curation

Genes (8):
D2HGDH, LDLR, MDH1, MDH1B, MDH2, PCDHB11, PCDHB16, PCDHGA5
